TTC1
Homo sapiens, miEAA, miRTarBase mature

microRNAs (3):
- hsa-miR-15b-5p
- hsa-miR-15a-5p
- hsa-miR-16-5p
